Gene list: regulation of neuron migration
Species: Homo sapiens
Database: Harmonizome dataset GO Biological Process Annotations 2025
Description: Any process that modulates the frequency, rate or extent of neuron migration. (Gene Ontology, GO_2001222)
Link: http://amigo.geneontology.org/amigo/term/GO:2001222
Set type: biological process
Association: gene-biological process associations from curated gene annotations
Measurement: association by literature curation

Genes (32):
NEXMIF CUL5 CAMK2B ZNF609 MDK PLAA NIPBL RAPGEF2 ADGRG1 IGSF10 SEMA6A CTNNA2 DAB2IP CAMK2A ULK4 KIF20B VRK1 NTNG2 CX3CL1 RNF7 SOCS4 ARHGEF2 COL3A1 RELN PLXNB2
SRGAP2C TNN SRGAP2 KIF26A NSMF PHACTR1 SHTN1
